Organism: Homo sapiens
Source: Harmonizome dataset GO Biological Process Annotations
Set type: biological process
Association: gene-biological process associations from curated gene annotations
Measurement: association by literature curation

Genes (12):
- GAS1 (growth arrest specific 1)
- INSIG1 (insulin induced gene 1)
- RINT1 (RAD50 interactor 1)
- RNF139 (ring finger protein 139)
- SAR1A (secretion associated Ras related GTPase 1A)
- SCFD1 (sec1 family domain containing 1)
- SEC24B (SEC24 homolog B, COPII component)
- SORL1 (sortilin related receptor 1)
- STX18 (syntaxin 18)
- TBC1D20 (TBC1 domain family member 20)
- USE1 (unconventional SNARE in the ER 1)
- YIPF5 (Yip1 domain family member 5)

Gene set: regulation of er to golgi vesicle-mediated transport
Any process that modulates the rate, frequency, or extent of ER to Golgi vesicle-mediated transport, the directed movement of substances from the endoplasmic reticulum (ER) to the Golgi, mediated by COP II vesicles. Small COP II coated vesicles form from the ER and then fuse directly with the cis-Golgi. Larger structures are transported along microtubules to the cis-Golgi. (Gene Ontology, GO_0060628)
Link: http://amigo.geneontology.org/amigo/term/GO:0060628
